Gene list: PMC9528698-NIHMS1835045-supplement-Supp Table 35 5.xlsx-TTN control-Gene TTN
Species: Homo sapiens
Database: Enrichr library Rummagene kinases
Study: PMC9528698
Set type: gene sets mined from supplementary tables of open-access papers
Resource: https://rummagene.com/

Genes (22):
MECOM, KIAA1217, NEURL1B, LSS, NRP1, FLT1, KCNB1, CCDC85A, PTPRG, NOTCH4, GFOD1, PDZD2, SPARCL1, VWF, ANO2, MAP2, RGCC, ZBTB16, ADGRL2, MCF2L, BTNL9, ADGRF5
